GO term: superoxide-generating NADPH oxidase activity
Species: Arabidopsis thaliana
Database: Gene Ontology annotations
Description: Catalysis of the reaction: NADPH + 2 O2 = H+ + NADP+ + 2 superoxide.
Identifier: GO:0106292
Parent terms: is a superoxide-generating NAD(P)H oxidase activity
Aspect: molecular function
Evidence codes: IDA direct assay; IEA electronic annotation

Genes annotated directly (6):
- AOX1A (alternative oxidase 1A): enables, IDA PMID:34367216; IEA
- AOX1B (alternative oxidase 1B): enables, IDA PMID:34367216; IEA
- AOX1C (alternative oxidase 1C): enables, IDA PMID:34367216; IEA
- AOX1D (alternative oxidase 1D): enables, IDA PMID:34367216; IEA
- AOX2 (alternative oxidase 2): enables, IDA PMID:34367216; IEA
- IM (Alternative oxidase family protein): enables, IDA PMID:27776780; IEA
